Organism: Homo sapiens
Source: Gene Ontology annotations
Aspect: biological process
Evidence codes: IDA direct assay; IEA electronic annotation

Genes annotated directly (2):
- CCL21 (C-C motif chemokine ligand 21): involved in, IDA PMID:14592837
- SPI1 (Spi-1 proto-oncogene): involved in, IEA

GO term: positive regulation of myeloid dendritic cell chemotaxis
Any process that activates or increases the frequency, rate or extent of myeloid dendritic cell chemotaxis.
Identifier: GO:2000529
Parent terms: is a positive regulation of dendritic cell chemotaxis; is a regulation of myeloid dendritic cell chemotaxis
Regulates: positively regulates myeloid dendritic cell chemotaxis
